GO term: renal potassium excretion
Species: Canis lupus familiaris
Database: Gene Ontology annotations
Description: The elimination of potassium ions from peritubular capillaries (or surrounding hemolymph in invertebrates) into the renal tubules to be incorporated subsequently into the urine.
Identifier: GO:0036359
Synonyms: renal K(+) excretion; renal K+ elimination; renal potassium ion excretion
Parent terms: is a renal tubular secretion
Aspect: biological process
Evidence codes: IEA electronic annotation; ISS sequence or structural similarity

Genes annotated directly (1):
- CLN3 (CLN3 lysosomal/endosomal transmembrane protein, battenin): involved in, IEA; ISS
